Phenotype: abnormal response to cardiac infarction
Species: Mus musculus
Database: Mouse Genome Informatics, Mammalian Phenotype annotations of single-gene genotypes
Description: change in the physiological response to necrosis of the cardiac tissue, often resulting from the sudden insufficiency of arterial or venous blood supply due to emboli, thrombi or mechanical factors
Identifier: MP:0000343
Synonyms: altered response to cardiac infarction
Parent terms: is a abnormal cardiovascular system physiology; is a abnormal response to injury
Child terms with annotated genes: increased time of peak ischemic contracture (1); abnormal response to myocardial ischemic injury (61)

Genes whose perturbation gives this phenotype (50):
- Lims2 (LIM and senescent cell antigen like domains 2): Lims2<tm1.1Chen>/Lims2<tm1.1Chen> PMID:19652092
- Mirc55: Mirc55<tm1.1Eno>/Mirc55<tm1.1Eno> PMID:18694565
- Timp4 (tissue inhibitor of metalloproteinase 4): Timp4<tm1Vuo>/Timp4<tm1Vuo> PMID:20516072
- Apod (apolipoprotein D): Apod<tm1Bres>/Apod<tm1Bres> PMID:24082102
- Map3k5 (mitogen-activated protein kinase kinase kinase 5): Map3k5<tm1Hijo>/Map3k5<tm1Hijo> PMID:14665690
- Mapk14 (mitogen-activated protein kinase 14): Mapk14<tm1Mka>/Mapk14<+> PMID:12593847
- Cd36 (CD36 molecule): Cd36<tm1Mfe>/Cd36<tm1Mfe> PMID:12746501
- Adora2b (adenosine A2b receptor): Adora2b<tm1Dgen>/Adora2b<tm1Dgen> PMID:17353435
- Cd82 (CD82 antigen): Cd82<tm1.1Xaz>/Cd82<tm1.1Xaz> PMID:25149363
- Agtr2 (angiotensin II receptor, type 2): Agtr2<tm1Gsb>/Y PMID:12624001; Agtr2<tm1Tin>/Y PMID:12390955
- Fgf2 (fibroblast growth factor 2): Fgf2<tm1Doe>/Fgf2<tm1Doe> PMID:17872976
- Prkn (parkin RBR E3 ubiquitin protein ligase): Prkn<tm1Shn>/Prkn<tm1Shn> PMID:23152496
- Tlr2 (toll-like receptor 2): Tlr2<tm1Aki>/Tlr2<tm1Aki> PMID:14656915; Tlr2<tm1Aki>/Tlr2<tm1Aki> PMID:16980352
- Mmp9 (matrix metallopeptidase 9): Mmp9<tm1Tvu>/Mmp9<tm1Tvu> PMID:10880048; Mmp9<tm1Tvu>/Mmp9<tm1Tvu> PMID:16126817
- Tgm2 (transglutaminase 2, C polypeptide): Tgm2<tm1Gml>/Tgm2<tm1Gml> PMID:16528383
- Cysltr2 (cysteinyl leukotriene receptor 2): Cysltr2<tm1Sish>/Cysltr2<tm1Sish> PMID:18276782
- Timp1 (tissue inhibitor of metalloproteinase 1): Timp1<tm1Pds>/Timp1<tm1Pds> PMID:15598866; Timp1<tm1Pds>/Y PMID:15598866
- Ncf1 (neutrophil cytosolic factor 1): Ncf1<tm1Shl>/Ncf1<tm1Shl> PMID:17332431
- Mydgf (myeloid derived growth factor): Mydgf<tm1Kcw>/Mydgf<tm1Kcw> PMID:25581518
- Esr2 (estrogen receptor 2 (beta)): Esr2<tm1Unc>/Esr2<tm1Unc> PMID:15781739
- Tmlhe (trimethyllysine hydroxylase, epsilon): Tmlhe<em1Plaa>/Tmlhe<em1Plaa> PMID:34728372
- Spp1 (secreted phosphoprotein 1): Spp1<tm1Blh>/Spp1<tm1Blh> PMID:11375279
- Mmp7 (matrix metallopeptidase 7): Mmp7<tm1Lmm>/Mmp7<tm1Lmm> PMID:16769909
- Ryr2 (ryanodine receptor 2, cardiac): Ryr2<tm1Amks>/Ryr2<tm1Amks> PMID:16407108
- Plin5 (perilipin 5): Plin5<tm1Macl>/Plin5<tm1Macl> PMID:27376234
- Tirap (toll-interleukin 1 receptor (TIR) domain-containing adaptor protein): Tirap<tm1Medz>/Tirap<tm1Medz> PMID:16980352
- F13a1 (coagulation factor XIII, A1 subunit): F13a1<tm1Gdi>/F13a1<tm1Gdi> PMID:16505171; F13a1<tm1Gdi>/F13a1<+> PMID:16505171
- Aifm1 (apoptosis-inducing factor, mitochondrion-associated 1): Aifm1<Hq>/Aifm1<Hq> PMID:15933268; Aifm1<Hq>/Y PMID:15933268
- Ak1 (adenylate kinase 1): Ak1<tm1Bew>/Ak1<tm1Bew> PMID:12124227
- G6pdx (glucose-6-phosphate dehydrogenase X-linked): G6pdx<a-m1Neu>/Y PMID:14757696; G6pdx<a-m1Neu>/G6pdx<a-m1Neu> PMID:14757696
- Lep (leptin): Lep<ob>/Lep<ob> PMID:24680679
- Pla2g5 (phospholipase A2, group V): Pla2g5<tm1.1Kiku>/Pla2g5<tm1.1Kiku> PMID:21169294
- Mmp2 (matrix metallopeptidase 2): Mmp2<tm1Ito>/Mmp2<tm1Ito> PMID:12775562
- Nt5e (5' nucleotidase, ecto): Nt5e<tm1Lft>/Nt5e<tm1Lft> PMID:17353435
- Hmox1 (heme oxygenase 1): Hmox1<tm1Mlee>/Hmox1<tm1Mlee> PMID:10207174
- Mir214 (microRNA 214): Mir214<tm1.1Eno>/Mir214<tm1.1Eno> PMID:22426211
- Lepr (leptin receptor): Lepr<db>/Lepr<db> PMID:16113078
- Postn (periostin, osteoblast specific factor): Postn<tm1Jmol>/Postn<tm1Jmol> PMID:17569887; Postn<tm1Kudo>/Postn<tm1Kudo> PMID:18208976
- Trp53 (transformation related protein 53): Trp53<tm1Brd>/Trp53<tm1Brd> PMID:16533502; Trp53<tm1Brd>/Trp53<+> PMID:16533502
- Camk2d (calcium/calmodulin-dependent protein kinase II, delta): Camk2d<tm1.1Mean>/Camk2d<tm1.1Mean> PMID:23426181
- Mapkapk2 (MAP kinase-activated protein kinase 2): Mapkapk2<tm1Mgl>/Mapkapk2<tm1Mgl> PMID:15623425
- Ccr5 (C-C motif chemokine receptor 5): Ccr5<tm1Blck>/Ccr5<tm1Blck> PMID:16275892
- F2r (coagulation factor II thrombin receptor): F2r<tm1Pago>/F2r<tm1Pago> PMID:17967980
- Cd44 (CD44 antigen): Cd44<tm1Hbg>/Cd44<tm1Hbg> PMID:18250474
- Kit (Kit proto-oncogene receptor tyrosine kinase): Kit<W>/Kit<W-v> PMID:16467148
- Rfx4 (regulatory factor X, 4 (influences HLA class II expression)): Rfx4<Tg(Myh6-CYP2J2)Tr5Dcz>/Rfx4<+> PMID:15256482
- Ccr1 (C-C motif chemokine receptor 1): Ccr1<tm1Gao>/Ccr1<tm1Gao> PMID:16275892
- Ccr2 (C-C motif chemokine receptor 2): Ccr2<tm1Blck>/Ccr2<tm1Blck> PMID:16275892
- Ccl2 (C-C motif chemokine ligand 2): Ccl2<tm1Rol>/Ccl2<tm1Rol> PMID:15774854
- Rcan1 (regulator of calcineurin 1): Rcan1<tm1Jmol>/Rcan1<tm1Jmol> PMID:16648267

Further genes annotated to more specific terms (46):
Abi3bp, Actc1dt, Adora3, Alkbh7, Bbc3, Becn1, Camk2n1, Cd74, Cirbil, Cirpil, Creg1, Dusp6, Fbxw5, Fcer1g, Gdf15, Grem2, Gsk3b, Il10, Laptm4b, Mapk1, Masp2, Mff, Mif, Ngfr, Nol3,
Nos2, Npr1, Olr1, Pkn1, Pla2g10, Ppid, Ppif, Prkce, Pten, Pycr1, Sod1, Sstr2, Stat1, Swhtr, Thbd, Tmem11, Tsc2, Vegfb, Vgll3, Vwf, Ywhaq
